# PMC5001239-12864 2016 2906 MOESM3 ESM.xls-S5b Down Regulated genes-Gene

Organism: Homo sapiens
Source: Enrichr library Rummagene signatures
Set type: gene sets mined from supplementary tables of open-access papers
Resource: https://rummagene.com/

Labelled down (468):
ENTREP1, RTP4, ST3GAL6, DGAT2, IGF2, COL6A3, KLC3, PMAIP1, CNDP1, STOX1, CCRL2, GPC3, ENPP1, F3, SCG5, AHCYL2, CPN2, COL1A1, KRT17, COX4I2, PAH, ZNF385B, TIPARP, CXCL11, HOMER2,
SAA2, ADGRF1, CPXM1, CLIC5, UST, CKMT1A, HOXB5, PMEL, POSTN, MCUB, PROM2, CADM3, OGN, MEIS3, SPON2, PIGZ, DNAJA4, PKIA, GATA3, MPPED2, PLAC9, RNF180, SLC6A20, GNAO1, BZW2,
GRB14, ATRNL1, SLC6A17, CLIC6, DCN, SRRM3, THBS4, MMP9, MLLT11, IL6, SLC16A10, RAMP1, PRRX1, UBE2QL1, NAT14, SUSD5, RAB25, RPL39, PIK3R6, C2CD4B, DNAH17, SNPH, GRID1, ZBTB7C, PPM1H,
LRCH2, BAG2, NKAIN4, STEAP3, SLC16A7, CYB5R2, TRNP1, FXYD1, TGFB2, BEND6, CXCL9, ABCA6, PALM2AKAP2, PCDHA10, TMPRSS3, AKAP5, PDE10A, SYNC, SAA1, INAFM1, CLCNKB, ITGB3, LTF, BAAT, CORO2B,
ERP27, ZMAT3, CADM4, TGM1, MAMDC2, SDR42E1, BMPR1B, HPR, GCNT1, CDH3, CYP39A1, SLPI, HOXB9, ISLR, SHISA2, GPR143, IRX6, COL6A2, ADCY1, GABRP, KRT19, ELOVL4, UBALD2, ISG15, STK33,
GRAMD1B, MROH8, PRICKLE1, FOXP1, CKMT1B, OXCT1, PTGS2, EFR3B, MUC20, SYNGR3, PDGFRA, KCNJ12, NPAS3, SPTBN2, ITIH4, TCIM, METRNL, TACSTD2, CLDN11, DBF4, SDCBP2, KCNH2, SSC5D, MMP28, FAM169A,
DUOX1, NOS2, SV2B, FBN2, MRGPRF, MRC2, RELN, DNASE1, MFAP2, ADAMTSL1, IFI27L2, PDPN, PRRG2, FBXO41, CLDN5, CPNE7, SMCO3, NDUFS6, ANGPTL1, PLXNA4, EFS, BDKRB2, TUBB2B, MEGF11, SERPINA3,
REG1A, DCBLD2, PLEKHF1, TENM2, WNT5B, HMGA1, NUGGC, ARMH4, NPTXR, LUM, NALF1, GPBAR1, CCDC85B, KIF26B, TCEAL7, SCIN, STAC, LENG9, AXIN2, CPXM2, PSD3, TENM4, SCNN1A, PTGER2, CLSTN2,
PKD1L2, COLEC12, FMOD, LPAR1, BDH1, FOXD1, SLC38A5, COLGALT2, CCDC152, PHYHD1, LRRC2, HP, ADGRB1, ALDH1A3, DNLZ, STRIP2, CLCNKA, ESRP1, RCN3, GADD45G, ITIH3, IGFBP5, HS6ST3, ATP6V0D2, TUBB2A,
IGFBP6, SLC51B, KCNIP3, ROR2, DSP, MELTF, CWH43, A1BG, MYO3B, ATP6V1C2, CACNB4, HABP2, NAP1L3, PSAT1, FAM222A, KCNJ18, SBK1, SLC16A5, SYT7, RPP25, PRR15, NRIP3, SELENOM, TPSAB1, DES,
ZNF280B, RBP1, MOXD1, SUSD4, CATSPERG, PFKFB2, MAB21L3, ANO5, CRYAA, MOB1B, SLITRK2, EEIG1, SRPX, VTCN1, LDLRAD2, CENPE, CYP17A1, DPT, P3H3, MDK, B4GALNT3, NDUFA13, CTSK, GGT5, FAM20A,
KLHL3, RNF182, ANXA3, ITPKA, TPSB2, GALNT3, HMGB3, CAPN3, GRHL1, SMOC2, CCN5, KRT7, INPP5J, CLEC11A, GREB1, CRISPLD1, THBS2, SCNN1B, ST14, KIF15, C2, DACT1, CBR3, GAS1, B4GALNT1,
SLC4A1, TMEM52B, SPINK1, IFI27L1, SOCS1, RBM24, MMP2, TMEM158, C1QTNF3, COL1A2, CXCL10, ALDH1L2, RALGPS1, SLC15A1, SFRP4, VANGL2, MYO7B, F8, MUC13, TFCP2L1, PTPRD, SLIT2, MAP3K9, MDFI, SOX11,
HOXA1, PAPPA, CDCP1, TMEM255A, EPHB2, IGFBP2, PRLR, REG1B, FAT2, TMEM266, TVP23A, SLC4A11, CHRDL1, PRRT3, P4HA3, SLAIN1, REEP1, CAND2, TREM1, LAMC2, CPZ, ST6GALNAC2, IL17RE, BACH2, FOXC1,
ENO3, DEFB1, SOBP, COX7A1, MEIS3P1, SOX5, ASAP3, CYSLTR2, ZNF593, CREB3L1, TMPRSS2, TCHH, TSPAN8, TSPAN2, FXYD3, PGR, LRRN4, FIBIN, EPHB1, LAMA3, TIMP1, SLC22A17, PROM1, NACAD, PHKA1,
F2RL2, RIC3, SLC43A1, OVGP1, GPM6B, TIPE3, ALDH1A2, SLC34A2, COL8A2, SLC24A3, PAX6, MCRIP1, CGNL1, GJB2, BCAT1, HOXB8, RASL11B, UCHL1, NDUFAF8, COL14A1, CABYR, FNDC4, SAC3D1, DOK5, RTN4RL2,
S100A2, NXN, CYP24A1, DMKN, ELAVL2, CPS1, SLC19A2, LDLR, ZDHHC3, UQCC3, CDHR1, BBLN, SLC25A18, KLHDC7B, LRRN3, DUSP15, COL5A1, MMP23B, CDC50B, SCARA3, EPB41L4B, SHISAL1, PCDH7, FGD1, FBLN1,
TUBB3, GRIK5, SNCAIP, NTN1, MEIS3P2, PTGES, MCOLN3, CNR1, B3GNT8, DEGS2, ZNF853, ODAD3, COL6A1, PCDH19, UNC5D, RAB6B, RSPO3, HSPB7, IFI27, PCOLCE, MAN1C1, SIX1, MPP2, SLC2A10, SYN1,
LRRN2, TRIM29, HTRA3, CCDC28B, TTC39C, COL24A1, SLC16A11, PRDM16, CRACD, PLAG1, SLC26A7, TSPAN5, DLGAP5, LGI4, KIT, E2F8, PCDHGA11, EVA1B

Study: PMC5001239
